GO term: regulation of potassium ion transport
Species: Canis lupus familiaris
Database: Gene Ontology annotations
Description: Any process that modulates the frequency, rate or extent of the directed movement of potassium ions (K+) into, out of or within a cell, or between cells, by means of some agent such as a transporter or pore.
Identifier: GO:0043266
Synonyms: regulation of K+ transport; regulation of potassium transport
Parent terms: is a regulation of metal ion transport
Regulates: regulates potassium ion transport
Child terms with annotated genes: negative regulation of potassium ion transport (9); positive regulation of potassium ion transport (13); regulation of potassium ion transmembrane transport (30)
Aspect: biological process
Evidence codes: IEA electronic annotation

Genes annotated directly: involved in, IEA (5):
DRD2 DRD3 DRD4 KCNG3 KCNG4

Further genes annotated to more specific terms (32):
CAV1, KIF5B, GNB2, PTK2B, ATP1B1, KCNE5, KCNS2, KCNIP1, NEDD4L, DLG1, KCNS1, CASQ2, KCNAB1, DPP10, KCNIP3, CACNA1D, KCNE2, KCNAB2, DPP6, WNK4, ACTN2, WNK2, WNK1, KCNE3, KCNQ1,
AKAP6, NEDD4, KCNIP4, KCNAB3, KCNIP2, AMIGO1, KCNH2
